Gene set: epitrochlearis
Species: Homo sapiens
Database: Harmonizome dataset TISSUES Text-mining Tissue Protein Expression Evidence Scores
Description: Pertaining to muscles associated with the humeral epichondyle. (BRENDA Tissue and Enzyme Source Ontology, BTO_0000423)
Set type: tissue
Association: protein-tissue associations from automated text-mining of biomedical literature
Measurement: association by text-mining

Genes (40):
- INS (insulin)
- TBC1D4 (TBC1 domain family member 4)
- TBC1D1 (TBC1 domain family member 1)
- IRS1 (insulin receptor substrate 1)
- INSR (insulin receptor)
- ATIC (5-aminoimidazole-4-carboxamide ribonucleotide formyltransferase/IMP cyclohydrolase)
- HK1 (hexokinase 1)
- GSK3A (glycogen synthase kinase 3 alpha)
- AKT1 (AKT serine/threonine kinase 1)
- CS (citrate synthase)
- RALA (RAS like proto-oncogene A)
- RUVBL2 (RuvB like AAA ATPase 2)
- CDC16 (cell division cycle 16)
- APPL1 (adaptor protein, phosphotyrosine interacting with PH domain and leucine zipper 1)
- WASL (WASP like actin nucleation promoting factor)
- PYGB (glycogen phosphorylase B)
- PYGL (glycogen phosphorylase L)
- PYGM (glycogen phosphorylase, muscle associated)
- EEF2K (eukaryotic elongation factor 2 kinase)
- RDH11 (retinol dehydrogenase 11)
- IRS2 (insulin receptor substrate 2)
- EIF4EBP1 (eukaryotic translation initiation factor 4E binding protein 1)
- ALAS1 (5'-aminolevulinate synthase 1)
- FLNC (filamin C)
- EIF4G1 (eukaryotic translation initiation factor 4 gamma 1)
- OGDH (oxoglutarate dehydrogenase)
- ADRB3 (adrenoceptor beta 3)
- ASPSCR1 (ASPSCR1 tether for SLC2A4, UBX domain containing)
- UBE2K (ubiquitin conjugating enzyme E2 K)
- CAMK2B (calcium/calmodulin dependent protein kinase II beta)
- HK2 (hexokinase 2)
- LAX1 (lymphocyte transmembrane adaptor 1)
- IKBKB (inhibitor of nuclear factor kappa B kinase subunit beta)
- AKT2 (AKT serine/threonine kinase 2)
- CD36 (CD36 molecule (CD36 blood group))
- PPARD (peroxisome proliferator activated receptor delta)
- MAPK9 (mitogen-activated protein kinase 9)
- PPARG (peroxisome proliferator activated receptor gamma)
- EEF2 (eukaryotic translation elongation factor 2)
- IGF1 (insulin like growth factor 1)
